Organism: Candida albicans SC5314
Source: Gene Ontology annotations
Aspect: biological process
Evidence codes: IDA direct assay; IMP mutant phenotype; IPI physical interaction; ISS sequence or structural similarity

Genes annotated directly (33):
- ADH1 (Adh1p): acts upstream of or within, IPI with RefSeq:NP_000292 PMID:12622818
- ARP2 (actin-related protein 2): acts upstream of or within, IMP PMID:20141603
- BCR1 (transcription factor BCR1): acts upstream of or within, IMP PMID:22544909
- BGL2 (glucan 1,3-beta-glucosidase): acts upstream of or within, IMP PMID:9043114
- CAT1 (catalase A): acts upstream of or within, IPI with RefSeq:NP_000292 PMID:12622818
- EFH1 (KilA-N domain-containing transcriptional regulator EFH1): acts upstream of or within, IMP PMID:21354799
- FBA1 (fructose-bisphosphate aldolase): acts upstream of or within, IPI with RefSeq:NP_000292 PMID:12622818
- FTR1 (high-affinity iron permease): acts upstream of or within, IMP PMID:10807578
- GPM1 (phosphoglycerate mutase): acts upstream of or within, IPI with RefSeq:NP_000292 PMID:12622818; IPI with EMBL:CAA68704 PMID:17959597
- HSL1 (protein kinase): acts upstream of or within, IMP PMID:15659158
- HSP70 (Hsp70 family chaperone): acts upstream of or within, IDA PMID:12761219
- HWP1 (adhesin factor HWP1): acts upstream of or within, IMP PMID:22544909
- HXK1 (hexokinase 1): acts upstream of or within, IMP PMID:11298769
- INT1 (Int1p): acts upstream of or within, IMP PMID:10600356
- MAD2 (spindle checkpoint protein): acts upstream of or within, IMP PMID:12100546
- MRR2 (Mrr2p): acts upstream of or within, IMP PMID:22073120
- PGK1 (phosphoglycerate kinase): acts upstream of or within, IPI with RefSeq:NP_000292 PMID:12622818
- PHR1 (Phr1p): acts upstream of or within, IMP PMID:7591097
- PMT1 (dolichyl-phosphate-mannose-protein mannosyltransferase): acts upstream of or within, IMP PMID:9694829
- RGT1 (Rgt1p): acts upstream of or within, IMP PMID:22073120
- SEF1 (Sef1p): acts upstream of or within, IMP PMID:22073120
- SSA2 (Hsp70 family chaperone): acts upstream of or within, ISS PMID:12761219
- TDH3 (glyceraldehyde-3-phosphate dehydrogenase (phosphorylating)): acts upstream of or within, IPI with RefSeq:NP_000292 PMID:12622818
- TEF1 (translation elongation factor EF-1 alpha): acts upstream of or within, IPI with RefSeq:NP_000292 PMID:12622818
- TSA1 (thioredoxin peroxidase): acts upstream of or within, IPI with RefSeq:NP_000292 PMID:12622818
- UEC1 (Uec1p): acts upstream of or within, IMP PMID:19700637
- UGA3 (Uga3p): acts upstream of or within, IMP PMID:22073120
- VPS51 (Vps51p): acts upstream of or within, IMP PMID:19700637
- YCK2 (serine/threonine protein kinase): acts upstream of or within, IMP PMID:19700637
- ZCF1 (Zcf1p): acts upstream of or within, IMP PMID:22073120
- ZCF13 (Zcf13p): acts upstream of or within, IMP PMID:22073120
- ZCF18 (Zcf18p): acts upstream of or within, IMP PMID:22073120
- ZCF29 (Zcf29p): acts upstream of or within, IMP PMID:22073120

Further genes annotated to more specific terms (93):
- TEC1 (transcription factor TEC1)
- BIG1 (Big1p)
- SAP3 (aspartyl protease SAP3)
- SAP4 (Sap4p)
- CYR1 (adenylate cyclase)
- RAS1 (Ras family GTPase)
- CPH1 (homeodomain family transcription factor)
- TUP1 (chromatin-silencing transcriptional regulator)
- TPK2 (cAMP-dependent protein kinase catalytic subunit)
- KEX2 (kexin)
- PEP7 (Pep7p)
- HAP43 (Hap43p)
- CWH41 (Cwh41p)
- HYR1 (Hyr1p)
- SWI1 (Swi1p)
- MSB1 (Msb1p)
- ECE1 (candidalysin)
- BST1
- ROT2 (glucan 1,3-alpha-glucosidase ROT2)
- MET6 (5-methyltetrahydropteroyltriglutamate-homocysteine S-methyltransferase)
- CAALFM_C301260CA (uncharacterized protein)
- ENG1 (endo-1,3(4)-beta-glucanase)
- URA3 (orotidine-5'-phosphate decarboxylase)
- PLB1 (Plb1p)
- ALS5 (Als5p)
- ALS1 (adhesin factor ALS1)
- SSD1 (mRNA-binding translational repressor)
- PDE1 (3',5'-cyclic-nucleotide phosphodiesterase PDE1)
- SOD5 (Sod5p)
- ALS3 (adhesin ALS3)
- PHO84 (phosphate transporter)
- SAP9 (aspartyl protease)
- MP65 (putative family 17 glucosidase)
- SUN41 (putative glucosidase)
- HIS4 (trifunctional histidinol dehydrogenase/phosphoribosyl-AMP cyclohydrolase/phosphoribosyl-ATP diphosphatase)
- SSK1 (mitogen-activated protein kinase kinase kinase)
- SCH9 (serine/threonine protein kinase)
- SMI1 (Smi1p)
- HWP2 (Hwp2p)
- MNT2 (alpha-1,2-mannosyltransferase KRE2)
- CEK1 (mitogen-activated serine/threonine-protein kinase)
- IRS4 (Irs4p)
- SSB1 (Hsp70 family ATPase)
- CDC10 (septin)
- SIR2 (Sir2p)
- SAP5 (Sap5p)
- RIM101 (alkaline-responsive transcriptional regulator)
- UTR2 (Utr2p)
- MNT1 (alpha-1,2-mannosyltransferase KTR1)
- RIM20 (Rim20p)
- SAP1 (aspartyl protease SAP1)
- XOG1 (glucan 1,3-beta-glucosidase)
- WOR1 (transcription factor WOR1)
- GOA1 (Goa1p)
- SNF5 (Snf5p)
- TCA17
- GPR1 (Gpr1p)
- AAF1 (C2H2-type transcription factor AAF1)
- NMD5 (Nmd5p)
- IMH3 (IMP dehydrogenase)
- ENO1 (phosphopyruvate hydratase)
- ECM33 (Ecm33p)
- CMI1
- CAP1 (DNA-binding transcription factor)
- ALS4 (Als4p)
- SOD4 (Sod4p)
- NCE103 (carbonate dehydratase)
- ACO1 (aconitate hydratase)
- EAP1 (adhesin EAP1)
- TPI1 (triose-phosphate isomerase)
- RIM13 (Rim13p)
- SSN3 (cyclin-dependent serine/threonine protein kinase)
- EFG1 (KilA-N domain-containing central transcriptional regulator EFG1)
- SAP10 (aspartyl protease SAP10)
- PGA1 (Pga1p)
- YWP1 (Ywp1p)
- SHE3 (She3p)
- RBT1 (adhesin RBT1)
- RFX2 (Rfx2p)
- RHR2 (glycerol-1-phosphatase)
- PRA1 (Pra1p)
- CDC19 (pyruvate kinase)
- ALS2 (Als2p)
- FAS2 (trifunctional fatty acid synthase subunit)
- KEX1
- RIM8 (Rim8p)
- PDE2 (3',5'-cyclic-nucleotide phosphodiesterase)
- SAP6 (aspartyl protease SAP6)
- ACE2 (DNA-binding transcription factor)
- RCA1 (Rca1p)
- BRG1 (GATA-type transcription factor BRG1)
- VPS11 (tethering complex subunit)
- SAP2 (Sap2p)

GO term: biological process involved in interaction with host
An interaction between two organisms living together in more or less intimate association. The term host is used for the larger (macro) of the two members of a symbiosis; the various forms of symbiosis include parasitism, commensalism and mutualism.
Identifier: GO:0051701
Synonyms: interaction with host
Parent terms: is a biological process involved in symbiotic interaction
Child terms with annotated genes: symbiont-mediated killing of host cell (5); migration in host (4); symbiont-mediated perturbation of host process (42); adhesion of symbiont to host (54); symbiont entry into host (16); response to host (31)
